Mig.cdc2s, Liver
Mus musculus, singleCellBase

Papers: Osteopontin Expression Identifies a Subset of Recruited Macrophages Distinct from Kupffer Cells in the Fatty Liver
Tissue: Liver

Markers, PMID 32888418 (2):
- Ccr7 (C-C motif chemokine receptor 7)
- H2-Aa (histocompatibility 2, class II antigen A, alpha)
